# PMC6712069 F1

Organism: Homo sapiens
Source: Enrichr library PFOCR Pathways 2023
Set type: genes read from a pathway figure of a published paper
Resource: https://pfocr.wikipathways.org/

Genes (14):
APC AXIN2 JUN LRP5 LRP6 RNF43 RYK SOST WIF1 WNT11 WNT3A WNT4 WNT5A ZNRF3

Study: PMC6712069
